autosomal recessive limb-girdle muscular dystrophy type 2L
Xenopus tropicalis, Alliance of Genome Resources disease annotations

An autosomal recessive limb-girdle muscular dystrophy that has material basis in homozygous or compound heterozygous mutation in the ANO5 gene on chromosome 11p14.

Identifier: DOID:0110284
Synonyms: anoctaminopathy; LGMD2L; limb-girdle muscular dystrophy type 2L
Parent terms: is a autosomal recessive limb-girdle muscular dystrophy
Evidence codes: IEA electronic annotation

Associated genes (2):
- ano5 (anoctamin 5): implicated via orthology, IEA based on ANO5 (Hsa), Ano5 (Mmu)
- fktn (fukutin): implicated via orthology, IEA based on FKTN (Hsa)
